Gene class: Elevated expression in Neutrophils (cell type group) (part 3 of 3)
Species: Homo sapiens
Database: Human Protein Atlas

Genes, continued:
- HMGB2: (cell type enhanced, 1240.9 nCPM)
- SUPT6H: (cell type enhanced, 344.9 nCPM)
- NDEL1: (cell type enhanced, 1302.2 nCPM)
- TAF13: (cell type enhanced, 203.2 nCPM)
- YTHDF3: (cell type enhanced, 863.8 nCPM)
- CREBRF: (cell type enriched, 1311.7 nCPM)
- NQO2: (cell type enhanced, 279.1 nCPM)
- GPD2: (cell type enhanced, 504.7 nCPM)
- MYH9: (cell type enhanced, 1873.8 nCPM)
- KLF2: (cell type enhanced, 1079.9 nCPM)
- FKBP15: (cell type enhanced, 178.0 nCPM)
- DOCK11: (cell type enhanced, 927.2 nCPM)
- GLIPR2: (cell type enhanced, 576.4 nCPM)
- RNF175: (cell type enhanced, 87.2 nCPM)
- ATG16L2: (cell type enriched, 604.0 nCPM)
- STAT5B: (cell type enriched, 1497.8 nCPM)
- OLFM4: (cell type enhanced, 3094.3 nCPM)
- IQGAP1: (cell type enhanced, 3203.3 nCPM)
- SP100: (cell type enhanced, 1032.3 nCPM)
- CLEC7A: (group enriched, 663.7 nCPM)
- SERINC3 (serine incorporator 3): (cell type enhanced, 766.7 nCPM)
- PHTF1 (putative homeodomain transcription factor 1): (cell type enhanced, 485.0 nCPM)
- GCH1: (cell type enhanced, 700.2 nCPM)
- NLRP6: (group enriched, 56.2 nCPM)
- NFKBIA: (cell type enhanced, 7958.7 nCPM)
- GYS1: (cell type enhanced, 200.4 nCPM)
- ARHGAP45 (Rho GTPase activating protein 45): (cell type enhanced, 194.5 nCPM)
- ENTPD1: (cell type enhanced, 989.1 nCPM)
- TRIM22: (cell type enhanced, 222.1 nCPM)
- SLC71A2: (cell type enhanced, 443.2 nCPM)
- FPR1 (formyl peptide receptor 1): (cell type enriched, 3550.8 nCPM)
- PHF20L1: (cell type enriched, 1312.8 nCPM)
- BASP1: (cell type enriched, 6905.2 nCPM)
- PTPRE: (cell type enhanced, 1931.9 nCPM)
- PDZD8: (cell type enhanced, 1267.1 nCPM)
- SLC25A40: (cell type enhanced, 233.2 nCPM)
- UBAP1: (cell type enhanced, 2090.3 nCPM)
- VRK1: (cell type enhanced, 331.0 nCPM)
- ENSG00000286235: (cell type enhanced, 2.6 nCPM)
- CHI3L1: (cell type enhanced, 161.2 nCPM)
- DENND5A: (cell type enriched, 4577.8 nCPM)
- SPG11 (SPG11 vesicle trafficking associated, spatacsin): (cell type enhanced, 516.9 nCPM)
- C9orf72: (cell type enhanced, 1758.9 nCPM)
- XPO6 (exportin 6): (cell type enriched, 2960.1 nCPM)
- FES: (cell type enhanced, 127.9 nCPM)
- ENSG00000249141: (cell type enhanced, 33.9 nCPM)
- FBXO43: (cell type enhanced, 10.8 nCPM)
- LIN54: (cell type enhanced, 194.9 nCPM)
- FGD4: (cell type enhanced, 4466.3 nCPM)
- NFKB1 (nuclear factor kappa B subunit 1): (cell type enhanced, 3104.9 nCPM)
- AGFG1 (ArfGAP with FG repeats 1): (cell type enhanced, 1538.4 nCPM)
- COTL1: (cell type enhanced, 1408.0 nCPM)
- ENSG00000266953: (cell type enhanced, 4.1 nCPM)
- MAP3K2: (cell type enriched, 2588.0 nCPM)
- CPEB2: (cell type enhanced, 369.3 nCPM)
- BIN3: (cell type enhanced, 362.0 nCPM)
- TBK1: (cell type enhanced, 491.6 nCPM)
- ARID3A: (cell type enhanced, 326.1 nCPM)
- ARHGAP4: (cell type enhanced, 60.7 nCPM)
- DAZAP2: (cell type enhanced, 767.7 nCPM)
- POR: (cell type enhanced, 512.6 nCPM)
- OSBPL11: (cell type enhanced, 242.4 nCPM)
- MNDA: (group enriched, 4000.3 nCPM)
- ULK1: (cell type enhanced, 207.8 nCPM)
- CATSPERE: (cell type enhanced, 119.1 nCPM)
- NHLH1: (cell type enhanced, 9.5 nCPM)
- LHFPL5: (cell type enhanced, 91.5 nCPM)
- ACOT9: (cell type enhanced, 212.6 nCPM)
- STAT5A: (cell type enhanced, 145.3 nCPM)
- P2RY8: (cell type enhanced, 322.2 nCPM)
- TBC1D7: (cell type enhanced, 163.2 nCPM)
- SIPA1L1: (cell type enhanced, 3404.9 nCPM)
- SASH3: (cell type enhanced, 193.4 nCPM)
- ZFC3H1: (cell type enhanced, 701.5 nCPM)
- CLTCL1: (cell type enhanced, 463.3 nCPM)
- AIF1: (group enriched, 700.6 nCPM)
- MAP3K3 (mitogen-activated protein kinase kinase kinase 3): (cell type enhanced, 557.6 nCPM)
- AGO1: (cell type enhanced, 146.3 nCPM)
- FLI1: (cell type enhanced, 839.9 nCPM)
- ENSG00000290149: (cell type enhanced, 138.2 nCPM)
- CYFIP2: (cell type enhanced, 606.9 nCPM)
- CASP1: (cell type enhanced, 134.4 nCPM)
- ADGRE1: (cell type enhanced, 74.2 nCPM)
- SPOPL: (cell type enriched, 610.3 nCPM)
- DDX60L: (group enriched, 1326.0 nCPM)
- WASHC4: (cell type enhanced, 446.5 nCPM)
- STAG2: (cell type enhanced, 932.7 nCPM)
- SBF2: (cell type enhanced, 1986.0 nCPM)
- PRKDC: (cell type enhanced, 1216.2 nCPM)
- SIGLEC5 (sialic acid binding Ig like lectin 5): (cell type enriched, 424.2 nCPM)
- ASPH: (cell type enhanced, 2305.7 nCPM)
- SP1: (cell type enhanced, 204.8 nCPM)
- TOPBP1: (cell type enhanced, 204.0 nCPM)
- CSRNP1: (cell type enhanced, 382.3 nCPM)
- SNX27: (cell type enhanced, 527.1 nCPM)
- ENSG00000273217: (cell type enhanced, 16.8 nCPM)
- SLC2A3: (cell type enhanced, 2917.4 nCPM)
- KIAA0040 (KIAA0040): (cell type enhanced, 342.6 nCPM)
- PLSCR1: (cell type enhanced, 830.3 nCPM)
- HSDL2: (cell type enhanced, 470.0 nCPM)
- TMEM33: (cell type enhanced, 246.2 nCPM)
- GRK6: (cell type enhanced, 164.2 nCPM)
- ATP11B (ATPase phospholipid transporting 11B (putative)): (group enriched, 2238.9 nCPM)
- EFCAB8: (cell type enhanced, 18.0 nCPM)
- LMNB1: (cell type enhanced, 536.2 nCPM)
- TANK: (cell type enhanced, 1955.1 nCPM)
- PSEN1: (cell type enhanced, 2031.4 nCPM)
- ZNF200: (cell type enhanced, 48.2 nCPM)
- IL1R1: (cell type enriched, 5197.1 nCPM)
- LILRA6: (cell type enhanced, 2.0 nCPM)
- ST20-MTHFS: (cell type enhanced, 14.9 nCPM)
- TXNIP: (cell type enhanced, 5229.1 nCPM)
- FBXO38: (cell type enriched, 357.8 nCPM)
- CLEC4A: (cell type enhanced, 4.3 nCPM)
- ZNF467: (cell type enhanced, 133.9 nCPM)
- TBC1D1: (cell type enhanced, 996.1 nCPM)
- ALDH1A2: (cell type enhanced, 1959.1 nCPM)
- LTA4H: (cell type enhanced, 497.5 nCPM)
- TDP2: (cell type enhanced, 336.8 nCPM)
- RALGAPA2: (cell type enhanced, 3116.4 nCPM)
- NADK: (cell type enriched, 342.4 nCPM)
- SPI1 (Spi-1 proto-oncogene): (group enriched, 1363.9 nCPM)
- E2F3: (cell type enhanced, 916.8 nCPM)
- BLTP1: (cell type enhanced, 837.6 nCPM)
- JOSD1: (cell type enhanced, 402.0 nCPM)
- EVI2B: (group enriched, 1773.9 nCPM)
- TMEM170B: (cell type enhanced, 274.8 nCPM)
- PANX2: (cell type enhanced, 32.4 nCPM)
- DOCK2: (cell type enhanced, 1627.5 nCPM)
- IRAK4: (cell type enhanced, 173.6 nCPM)
- SYTL3: (cell type enhanced, 1072.4 nCPM)
- SNX10: (cell type enhanced, 1029.3 nCPM)
- SLC35E3: (cell type enhanced, 198.3 nCPM)
- SIGLEC10: (cell type enhanced, 63.8 nCPM)
- RESF1: (cell type enriched, 2511.5 nCPM)
- DHRS13: (cell type enhanced, 82.3 nCPM)
- BRWD3: (cell type enhanced, 372.7 nCPM)
- PAK2 (p21 (RAC1) activated kinase 2): (cell type enhanced, 826.4 nCPM)
- LIM2: (cell type enhanced, 1.8 nCPM)
- NOCT: (cell type enhanced, 236.4 nCPM)
- ZDHHC18: (cell type enriched, 581.8 nCPM)
- ADAM19: (cell type enhanced, 369.6 nCPM)
- THAP9 (THAP domain containing 9): (cell type enhanced, 69.3 nCPM)
- IL17RA: (cell type enhanced, 1156.9 nCPM)
- ITPRIP: (cell type enhanced, 801.9 nCPM)
- FLOT2: (group enriched, 1028.1 nCPM)
- NFKBIZ: (cell type enriched, 3464.1 nCPM)
- CTSG: (group enriched, 544.7 nCPM)
- RNF130: (cell type enhanced, 1382.5 nCPM)
- CARD16 (caspase recruitment domain family member 16): (cell type enhanced, 322.9 nCPM)
- GIT2: (cell type enhanced, 619.8 nCPM)
- CBX4: (cell type enhanced, 181.8 nCPM)
- NCOA1: (cell type enhanced, 2074.9 nCPM)
- CAB39 (calcium binding protein 39): (cell type enhanced, 1324.0 nCPM)
- DACH1: (cell type enhanced, 1979.1 nCPM)
- FBXL13: (cell type enhanced, 625.4 nCPM)
- RGS2: (cell type enhanced, 2604.6 nCPM)
- CERT1: (cell type enhanced, 715.8 nCPM)
- CD300A: (cell type enhanced, 125.4 nCPM)
- PJA2: (cell type enhanced, 726.3 nCPM)
- GAB2: (cell type enhanced, 3649.1 nCPM)
- SLC25A37: (cell type enhanced, 4649.5 nCPM)
- FCGR1A: (cell type enhanced, 80.6 nCPM)
- ARHGAP15: (cell type enriched, 10528.3 nCPM)
- MSRB1: (cell type enhanced, 492.7 nCPM)
- TOM1: (cell type enhanced, 1088.7 nCPM)
- CDK19: (cell type enhanced, 820.7 nCPM)
- KRAS: (cell type enhanced, 509.0 nCPM)
- WIPF2: (cell type enhanced, 391.9 nCPM)
- RASGEF1A: (cell type enhanced, 24.2 nCPM)
- KCNJ2: (cell type enhanced, 312.6 nCPM)
- CR1: (cell type enhanced, 1929.7 nCPM)
- MEF2A: (cell type enhanced, 1663.6 nCPM)
- SPAG9: (cell type enhanced, 2267.0 nCPM)
- ZC3H11C: (cell type enhanced, 5.1 nCPM)
- CYSTM1 (cysteine rich transmembrane module containing 1): (cell type enhanced, 2229.8 nCPM)
- ELF2: (cell type enriched, 4633.5 nCPM)
- TNIP1: (cell type enhanced, 716.3 nCPM)
- AGO2: (cell type enhanced, 546.8 nCPM)
- CD163: (group enriched, 539.2 nCPM)
- NKG7: (cell type enhanced, 376.1 nCPM)
- CEACAM4: (group enriched, 17.7 nCPM)
- ZNF117 (zinc finger protein 117): (cell type enhanced, 112.1 nCPM)
- TNFRSF1A: (cell type enhanced, 473.5 nCPM)
- RICTOR (RPTOR independent companion of MTOR complex 2): (cell type enhanced, 1005.8 nCPM)
- CCR3: (group enriched, 178.3 nCPM)
- PXN: (cell type enhanced, 539.4 nCPM)
- FAM194C: (cell type enhanced, 30.1 nCPM)
- BTNL8: (group enriched, 345.0 nCPM)
- CMTM6: (cell type enhanced, 1208.1 nCPM)
- PSTPIP2: (cell type enhanced, 1122.8 nCPM)
- ENSG00000285082: (group enriched, 115.1 nCPM)
- CPQ: (cell type enriched, 2620.3 nCPM)
- TPST1: (cell type enriched, 2758.4 nCPM)
- ANTXR2: (cell type enhanced, 1150.9 nCPM)
- ARHGAP25 (Rho GTPase activating protein 25): (cell type enhanced, 508.4 nCPM)
- PTGER2: (cell type enhanced, 49.1 nCPM)
- ZNF516: (cell type enhanced, 677.0 nCPM)
- TRIB1: (cell type enhanced, 771.7 nCPM)
- EAF2: (cell type enhanced, 216.4 nCPM)
- PPT1: (cell type enhanced, 312.9 nCPM)
- CYBB: (cell type enhanced, 1957.9 nCPM)
- XRN2: (cell type enhanced, 513.8 nCPM)
- CHD1 (chromodomain helicase DNA binding protein 1): (cell type enhanced, 1764.4 nCPM)
- ANKRD13D: (cell type enhanced, 291.3 nCPM)
- CYTH1: (cell type enhanced, 872.4 nCPM)
- HELB: (cell type enhanced, 291.4 nCPM)
- RAB31: (cell type enhanced, 2273.6 nCPM)
- PELI2: (cell type enhanced, 1062.9 nCPM)
- IGF2R: (cell type enriched, 1973.7 nCPM)
- SHOC2: (cell type enhanced, 1192.7 nCPM)
- GALC: (cell type enhanced, 221.4 nCPM)
- TYMP: (cell type enhanced, 409.7 nCPM)
- LMBR1: (cell type enhanced, 627.8 nCPM)
- RELT: (cell type enhanced, 144.9 nCPM)
- NT5C2: (cell type enhanced, 1492.0 nCPM)
- PEAK3 (PEAK family member 3): (cell type enhanced, 50.1 nCPM)
- FBXW2 (F-box and WD repeat domain containing 2): (group enriched, 302.2 nCPM)
- CELF2: (cell type enhanced, 3802.4 nCPM)
- NOTCH1: (cell type enhanced, 213.5 nCPM)
- CLEC2B: (cell type enhanced, 449.3 nCPM)
- MARCKS: (cell type enhanced, 1059.3 nCPM)
- MYLIP: (cell type enhanced, 568.6 nCPM)
- C5AR1: (group enriched, 2460.4 nCPM)
- APOLTP: (cell type enriched, 1842.5 nCPM)
- ACTR2: (cell type enhanced, 2012.3 nCPM)
- RAP1GAP2: (cell type enhanced, 915.5 nCPM)
- FAM217B: (cell type enhanced, 109.4 nCPM)
- CCNJL: (cell type enhanced, 374.8 nCPM)
- TBC1D14: (cell type enhanced, 894.7 nCPM)
- TFDP1: (cell type enhanced, 348.9 nCPM)
- UIMC1: (cell type enhanced, 410.7 nCPM)
- CCL20: (cell type enhanced, 593.0 nCPM)
- CYP4F3: (group enriched, 959.7 nCPM)
- LILRB3 (leukocyte immunoglobulin like receptor B3): (group enriched, 61.2 nCPM)
- MMS22L: (cell type enhanced, 158.9 nCPM)
- KIF14: (cell type enhanced, 93.1 nCPM)
- LILRA5: (group enriched, 23.4 nCPM)
- RAC2: (cell type enhanced, 768.3 nCPM)
- DYRK1A: (cell type enhanced, 1182.9 nCPM)
- LCP1: (cell type enriched, 6753.3 nCPM)
- GLT1D1 (glycosyltransferase 1 domain containing 1): (cell type enriched, 2708.0 nCPM)
- DOCK8: (cell type enhanced, 2638.1 nCPM)
- PARP8: (cell type enhanced, 1886.6 nCPM)
- HNRNPLL: (cell type enhanced, 529.9 nCPM)
- PTK2B: (cell type enhanced, 1387.8 nCPM)
- KCNE3: (cell type enhanced, 130.2 nCPM)
- TBXAS1 (thromboxane A synthase 1): (cell type enhanced, 2238.6 nCPM)
- BID: (group enriched, 1074.0 nCPM)
- EEIG2: (cell type enhanced, 249.0 nCPM)
- ARIH1: (cell type enhanced, 2015.8 nCPM)
- ARHGAP24 (Rho GTPase activating protein 24): (cell type enhanced, 1961.1 nCPM)
- LPCAT1: (cell type enhanced, 93.3 nCPM)
- BCL3: (cell type enhanced, 368.1 nCPM)
- PGGHG: (cell type enhanced, 105.4 nCPM)
- SELL: (cell type enriched, 1390.5 nCPM)
- BCL6: (cell type enriched, 2731.6 nCPM)
- OSM: (cell type enriched, 519.0 nCPM)
- CAMKK2: (cell type enriched, 716.0 nCPM)
- CXCR4: (cell type enhanced, 1114.9 nCPM)
- RELL1: (cell type enhanced, 525.7 nCPM)
- VPS54: (cell type enhanced, 581.3 nCPM)
- RNF13 (ring finger protein 13): (cell type enhanced, 1686.1 nCPM)
- ITGAM: (cell type enhanced, 730.8 nCPM)
- ADAM8: (cell type enhanced, 325.5 nCPM)
- MAP4K4: (cell type enhanced, 3043.0 nCPM)
- WDR26: (cell type enhanced, 1159.1 nCPM)
- ARHGAP30: (cell type enhanced, 462.0 nCPM)
- PTPN12: (cell type enhanced, 2006.8 nCPM)
- NTSR1: (cell type enhanced, 33.0 nCPM)
- FKBP5: (cell type enhanced, 5747.7 nCPM)
- SAP30BP: (cell type enhanced, 316.9 nCPM)
- ZFYVE16: (cell type enhanced, 483.1 nCPM)
- F5: (cell type enhanced, 312.3 nCPM)
- FANCI: (group enriched, 109.1 nCPM)
- PADI2: (cell type enhanced, 218.9 nCPM)
- RXRA: (cell type enhanced, 313.7 nCPM)
- NLRP1: (cell type enhanced, 410.6 nCPM)
- NFKB2: (cell type enhanced, 258.6 nCPM)
- RASGRP4: (cell type enriched, 218.8 nCPM)
- SNX20 (sorting nexin 20): (cell type enhanced, 65.8 nCPM)
- NFKBID: (cell type enhanced, 490.1 nCPM)
- H3C2: (cell type enhanced, 81.0 nCPM)
- ALPL: (group enriched, 1574.3 nCPM)
- PTPRJ: (cell type enhanced, 3323.0 nCPM)
- ZEB2: (cell type enhanced, 1952.2 nCPM)
- TSC22D3: (cell type enhanced, 1719.0 nCPM)
- USP15: (cell type enriched, 4247.9 nCPM)
- CTBS: (cell type enhanced, 200.5 nCPM)
- APBB1IP: (group enriched, 2909.8 nCPM)
- WAS: (cell type enhanced, 458.1 nCPM)
- SIGLEC9: (group enriched, 226.9 nCPM)
- VPS18: (cell type enhanced, 79.0 nCPM)
- IER3: (cell type enhanced, 133.2 nCPM)
- PAG1: (cell type enhanced, 2606.1 nCPM)
- CACNA1E: (group enriched, 122.9 nCPM)
- LILRB2: (cell type enhanced, 17.4 nCPM)
- MAP3K1: (cell type enhanced, 414.6 nCPM)
- RNF185: (cell type enhanced, 152.9 nCPM)
- LRG1 (leucine rich alpha-2-glycoprotein 1): (cell type enhanced, 5.9 nCPM)
- CCL4L2: (cell type enhanced, 23.0 nCPM)
- MAB21L3: (cell type enhanced, 41.9 nCPM)
- ABCA13 (ATP binding cassette subfamily A member 13): (cell type enriched, 4412.3 nCPM)
- GIMAP4: (cell type enhanced, 113.2 nCPM)
- IQSEC1: (cell type enhanced, 1218.1 nCPM)
- KBTBD2: (cell type enhanced, 220.7 nCPM)
- SELPLG: (cell type enhanced, 449.0 nCPM)
- AP1G1: (cell type enhanced, 726.5 nCPM)
- RETN: (cell type enriched, 3157.4 nCPM)
- KDM2A: (cell type enhanced, 1465.4 nCPM)
- ARHGEF40: (cell type enhanced, 404.7 nCPM)
- NINJ1: (cell type enhanced, 335.3 nCPM)
- FBXO33: (cell type enhanced, 493.1 nCPM)
- MBNL1: (cell type enhanced, 5223.1 nCPM)
- FIG4: (cell type enhanced, 150.5 nCPM)
- TNFAIP6: (cell type enhanced, 2232.9 nCPM)
- CPEB4: (cell type enhanced, 1243.0 nCPM)
- PIKFYVE: (cell type enhanced, 348.9 nCPM)
- FCHO1: (cell type enhanced, 55.6 nCPM)
- NCF4: (group enriched, 586.3 nCPM)
- CEACAM8 (CEA cell adhesion molecule 8): (cell type enriched, 1216.8 nCPM)
- HS3ST3B1: (cell type enhanced, 331.2 nCPM)
- CD300LB: (group enriched, 14.6 nCPM)
- PTDSS1: (cell type enhanced, 180.1 nCPM)
- CENPI: (cell type enhanced, 34.1 nCPM)
- RAB7A: (cell type enhanced, 2578.7 nCPM)
- PLA2G4A: (cell type enhanced, 270.1 nCPM)
- STXBP5: (cell type enhanced, 1611.8 nCPM)
- CCNL1 (cyclin L1): (cell type enhanced, 1427.1 nCPM)
- AGTPBP1: (cell type enriched, 3053.4 nCPM)
- ACSL1: (cell type enriched, 13298.7 nCPM)
- TET2: (cell type enhanced, 1878.4 nCPM)
- HAL: (group enriched, 340.5 nCPM)
- GNA13: (cell type enhanced, 778.3 nCPM)
- HLX: (cell type enhanced, 68.9 nCPM)
- BNIP2: (cell type enhanced, 264.2 nCPM)
- UBN1: (cell type enhanced, 487.7 nCPM)
- PPP4R1: (cell type enhanced, 524.4 nCPM)
- KIF1B: (cell type enhanced, 1943.5 nCPM)
- HRH2: (cell type enhanced, 601.2 nCPM)
- ALDH3B1: (cell type enhanced, 134.3 nCPM)
- ORAI2: (cell type enhanced, 290.1 nCPM)
- STIMATE-MUSTN1: (cell type enhanced, 1.0 nCPM)
- ZNF250: (cell type enhanced, 95.1 nCPM)
- GINS4: (cell type enhanced, 35.9 nCPM)
- SPTLC2: (cell type enhanced, 1178.6 nCPM)
- NINJ2: (cell type enhanced, 101.8 nCPM)
- IL12RB1: (cell type enhanced, 23.8 nCPM)
- DIP2B (DIP2 acetate--CoA ligase B (putative)): (cell type enhanced, 1190.2 nCPM)
- CKLF: (cell type enhanced, 399.4 nCPM)
- IMPDH1: (cell type enhanced, 146.0 nCPM)
- IL1RAP: (cell type enhanced, 1802.6 nCPM)
- SEC14L1: (cell type enhanced, 1193.8 nCPM)
- CSK: (cell type enhanced, 178.1 nCPM)
- PDE3B: (cell type enhanced, 1416.8 nCPM)
- TM6SF1: (cell type enhanced, 114.9 nCPM)
- CXCR2: (cell type enriched, 1412.1 nCPM)
- FOSL2 (FOS like 2, AP-1 transcription factor subunit): (cell type enhanced, 697.0 nCPM)
- B4GALT1 (beta-1,4-galactosyltransferase 1): (cell type enhanced, 1062.1 nCPM)
- TTPAL: (cell type enhanced, 114.5 nCPM)
- AMPD3: (cell type enhanced, 228.6 nCPM)
- ZRANB1: (cell type enhanced, 276.5 nCPM)
- LRFN1: (cell type enhanced, 33.8 nCPM)
- SLC22A16: (cell type enhanced, 45.1 nCPM)
- STXBP2: (cell type enhanced, 901.0 nCPM)
- ERGIC1: (cell type enhanced, 1218.5 nCPM)
- OSBPL8 (oxysterol binding protein like 8): (cell type enhanced, 2290.1 nCPM)
- ETS2 (ETS proto-oncogene 2, transcription factor): (cell type enhanced, 1862.9 nCPM)
- CLN3: (cell type enhanced, 16.6 nCPM)
- KIF21B (kinesin family member 21B): (cell type enhanced, 86.1 nCPM)
- MAP2K4: (cell type enhanced, 564.6 nCPM)
- RTN3: (cell type enhanced, 1878.3 nCPM)
- MGAM: (cell type enhanced, 491.1 nCPM)
- IFITM1: (cell type enhanced, 238.3 nCPM)
- MMP9: (cell type enriched, 1633.8 nCPM)
- PNPLA1: (group enriched, 89.1 nCPM)
- FAM8A1: (group enriched, 240.2 nCPM)
- PGLYRP1: (cell type enriched, 1143.2 nCPM)
- IFNGR1: (cell type enhanced, 1082.7 nCPM)
- MSN: (cell type enhanced, 900.6 nCPM)
- YPEL5: (cell type enhanced, 929.7 nCPM)
- SLC9D1: (cell type enhanced, 309.5 nCPM)
- OR56A1: (cell type enhanced, 1.3 nCPM)
- IRAK2: (cell type enhanced, 783.1 nCPM)
- SYNJ1: (cell type enhanced, 455.9 nCPM)
- WTAP: (cell type enhanced, 1408.9 nCPM)
- PPP2R5A: (cell type enhanced, 631.6 nCPM)
- PIK3CD: (cell type enhanced, 828.0 nCPM)
- OR6N1: (cell type enriched, 39.7 nCPM)
- INPP5A: (cell type enriched, 814.4 nCPM)
- TPRA1: (cell type enhanced, 148.4 nCPM)
- HK3: (group enriched, 120.4 nCPM)
- SLC2A5: (cell type enhanced, 80.2 nCPM)
- SLC12A6: (cell type enriched, 2078.3 nCPM)
- RIPOR2: (group enriched, 7916.5 nCPM)
- PRKCD: (cell type enhanced, 357.2 nCPM)
- STIM1: (cell type enhanced, 769.5 nCPM)
- OLAH: (group enriched, 635.1 nCPM)
- ARHGAP26: (cell type enriched, 7865.7 nCPM)
- PIK3CG: (cell type enhanced, 331.3 nCPM)
- ATG3: (cell type enhanced, 385.0 nCPM)
- OR6N2: (cell type enriched, 5.7 nCPM)
- DPYD (dihydropyrimidine dehydrogenase): (cell type enhanced, 6341.9 nCPM)
- ARHGAP9: (cell type enhanced, 429.3 nCPM)
- MCL1: (cell type enhanced, 5897.5 nCPM)
- PAN3: (cell type enhanced, 1436.6 nCPM)
- PLEK: (group enriched, 5200.3 nCPM)
- MX2: (cell type enriched, 1075.4 nCPM)
- LIMD2: (cell type enhanced, 6.3 nCPM)
- STX6: (cell type enhanced, 124.8 nCPM)
- CASS4: (cell type enriched, 390.3 nCPM)
- MARK2: (cell type enhanced, 377.7 nCPM)
- ENSG00000290183: (cell type enriched, 108.0 nCPM)
- ACTN1: (cell type enhanced, 1047.8 nCPM)
- CYLD: (cell type enhanced, 361.8 nCPM)
- CEP19: (cell type enhanced, 86.5 nCPM)
- NAMPT: (cell type enriched, 41123.4 nCPM)
- EIF4G3: (cell type enhanced, 1801.9 nCPM)
- USB1 (U6 snRNA biogenesis phosphodiesterase 1): (cell type enhanced, 136.2 nCPM)
- AFTPH: (cell type enhanced, 596.9 nCPM)
- RUBCNL (rubicon like autophagy enhancer): (cell type enhanced, 847.2 nCPM)
- WDR76 (WD repeat domain 76): (cell type enhanced, 65.3 nCPM)
- PIK3CA: (cell type enhanced, 384.7 nCPM)
- KCTD20: (cell type enhanced, 375.6 nCPM)
- MYO1F: (cell type enriched, 2677.0 nCPM)
- OSCAR: (cell type enhanced, 20.0 nCPM)
- ABCG1: (cell type enhanced, 269.4 nCPM)
- ECE1: (cell type enriched, 1703.1 nCPM)
- PRTN3: (group enriched, 339.3 nCPM)
- ARHGEF2: (cell type enhanced, 246.3 nCPM)
- RFWD3: (cell type enhanced, 119.7 nCPM)
- HDAC4: (cell type enhanced, 672.5 nCPM)
- CNTNAP3: (cell type enriched, 816.1 nCPM)
- RAB27A: (cell type enhanced, 1540.7 nCPM)
- AKIRIN2: (cell type enhanced, 509.5 nCPM)
- DNAJC3: (cell type enhanced, 694.8 nCPM)
- HECA: (cell type enhanced, 984.5 nCPM)
- BCL2A1: (cell type enriched, 4588.1 nCPM)
- CHST15: (cell type enhanced, 1082.6 nCPM)
- FAM151B: (cell type enhanced, 179.2 nCPM)
- TEX28: (cell type enhanced, 1.6 nCPM)
- STK40: (cell type enhanced, 691.5 nCPM)
- DMXL2: (cell type enhanced, 691.6 nCPM)
- QTGAL: (cell type enhanced, 42.4 nCPM)
- SRGN: (cell type enhanced, 24234.5 nCPM)
- ZNF641 (zinc finger protein 641): (cell type enhanced, 75.8 nCPM)
- SYNE1 (spectrin repeat containing nuclear envelope protein 1): (cell type enhanced, 2250.0 nCPM)
- MMP27: (group enriched, 8.8 nCPM)
- TLR4: (cell type enhanced, 4.4 nCPM)
- GNG2: (cell type enhanced, 2004.4 nCPM)
- NMI: (cell type enhanced, 259.8 nCPM)
- AMPD2: (cell type enhanced, 79.6 nCPM)
- MCU: (cell type enhanced, 1471.2 nCPM)
- CD300H: (group enriched, 2.3 nCPM)
- LYN: (cell type enriched, 6578.7 nCPM)
- ZBTB18: (cell type enhanced, 138.8 nCPM)
- SAT1: (cell type enhanced, 8489.6 nCPM)
- CAPZA2: (cell type enhanced, 960.4 nCPM)
- ZNF746: (cell type enriched, 109.4 nCPM)
- TRPM2: (cell type enhanced, 163.7 nCPM)
- TCN1: (cell type enhanced, 343.8 nCPM)
- MAP3K5: (cell type enhanced, 1381.5 nCPM)
- FGR: (group enriched, 909.6 nCPM)
- LIMK2: (cell type enriched, 3235.3 nCPM)
- ATP8B4: (cell type enhanced, 3655.2 nCPM)
- SLC9A1: (cell type enhanced, 312.5 nCPM)
- NIBAN1: (cell type enriched, 4383.2 nCPM)
- NOTCH2: (cell type enhanced, 726.4 nCPM)
- RRP12 (ribosomal RNA processing 12 homolog): (cell type enhanced, 288.4 nCPM)
- G0S2: (cell type enhanced, 8172.8 nCPM)
- ELL2: (cell type enhanced, 5147.6 nCPM)
- FAR2: (cell type enhanced, 903.9 nCPM)
- EXOC6: (cell type enhanced, 876.3 nCPM)
- FBXO9: (cell type enhanced, 383.8 nCPM)
- SUSD6: (cell type enriched, 1672.3 nCPM)
- VPS8: (group enriched, 1316.9 nCPM)
- HLA-E (major histocompatibility complex, class I, E): (cell type enhanced, 206.6 nCPM)
- MTARC1: (cell type enhanced, 11.2 nCPM)
- RNF144B: (cell type enhanced, 3933.9 nCPM)
